EGFR Transactivation by Gastrin
Rattus norvegicus, Reactome, Enrichment Map gene sets

Identifier: 10185467
Note: members projected from human orthologs

Genes (9):
Hras, Mmp3, Nras, Sos1, Egfr, Kras, Grb2, Hbegf, Prkca
